Organism: Homo sapiens
Source: Harmonizome dataset GO Molecular Function Annotations 2023
Set type: molecular function
Association: gene-molecular function associations from curated gene annotations
Measurement: association by literature curation

Genes (17):
PIM1, EIF1B, NPM1, MTIF2, CPEB2, EIF1, USP16, LARP1, NME1, PTCD3, DHX29, ERAL1, UNG, DDX3X, ABCE1, G3BP1, MTIF3

Gene set: ribosomal small subunit binding
Interacting selectively and non-covalently with any part of the small ribosomal subunit. (Gene Ontology, GO_0043024)
Link: http://amigo.geneontology.org/amigo/term/GO:0043024
